Organism: Drosophila melanogaster
Source: Gene Ontology annotations
Aspect: biological process
Evidence codes: IGI genetic interaction; IMP mutant phenotype

Genes annotated directly (11):
- SWIP (Strumpellin and WASH-interacting protein): involved in, IMP PMID:32503943
- CCDC53 (Coiled-coil domain containing 53): involved in, IMP PMID:32503943
- cpa (capping protein alpha): involved in, IMP PMID:32503943
- cpb (capping protein beta): involved in, IMP PMID:32503943
- Torsin (torsin): involved in, IMP PMID:23583177; IGI with wash PMID:32503943
- Arp3 (Actin-related protein 3): involved in, IMP PMID:32503943
- Arpc1 (Actin-related protein 2/3 complex, subunit 1): involved in, IMP PMID:32503943
- Strump (Strumpellin): involved in, IMP PMID:32503943
- FAM21 (Family with sequence similarity 21): involved in, IMP PMID:32503943
- aPKC (atypical protein kinase C): involved in, IMP PMID:32503943
- wash (washout): involved in, IMP PMID:32503943

GO term: nuclear envelope budding
The process by which large macromolecular complexes are budded through the inner nuclear membrane, into the perinuclear space, thus acquiring a membrane envelope. The enveloped particle fuses with the outer nuclear membrane and is released into the cytoplasm.
Identifier: GO:0140591
Parent terms: is a nuclear export
